development of primary male sexual characteristics (GO:0046546)
Homo sapiens, miEAA, GO Annotations indirect mature

microRNAs (65):
hsa-let-7a-5p hsa-let-7e-5p hsa-miR-1224-3p hsa-miR-1228-3p hsa-miR-125b-2-3p hsa-miR-1260a hsa-miR-1260b hsa-miR-1277-5p hsa-miR-1306-5p hsa-miR-134-5p hsa-miR-137-3p hsa-miR-216b-3p hsa-miR-221-3p hsa-miR-223-5p hsa-miR-224-5p hsa-miR-25-3p hsa-miR-297 hsa-miR-30a-5p hsa-miR-30b-5p hsa-miR-30c-5p hsa-miR-30d-5p hsa-miR-30e-5p hsa-miR-3118 hsa-miR-3157-3p hsa-miR-3164
hsa-miR-32-5p hsa-miR-363-3p hsa-miR-367-3p hsa-miR-369-3p hsa-miR-3692-3p hsa-miR-374a-5p hsa-miR-374b-5p hsa-miR-375-3p hsa-miR-3924 hsa-miR-4263 hsa-miR-4287 hsa-miR-4685-3p hsa-miR-4701-5p hsa-miR-4780 hsa-miR-532-3p hsa-miR-5580-3p hsa-miR-567 hsa-miR-568 hsa-miR-5692b hsa-miR-5692c hsa-miR-581 hsa-miR-588 hsa-miR-623 hsa-miR-6753-3p hsa-miR-6758-5p
hsa-miR-6780b-3p hsa-miR-6808-3p hsa-miR-6820-3p hsa-miR-6832-3p hsa-miR-6856-5p hsa-miR-6886-3p hsa-miR-7107-3p hsa-miR-758-3p hsa-miR-874-3p hsa-miR-9-5p hsa-miR-92a-3p hsa-miR-92b-3p hsa-miR-93-5p hsa-miR-938 hsa-miR-943
